Relations of Homo sapiens CNGB3 in curated interaction databases, through Pathway Commons

CNGB3 interacts with APBB1 (IntAct) [PMID 24284412]; ATF2 (BIND) [PMID 15546613]; CHUK (BIND) [PMID 15808510]; CNGA3 (BioGRID) [PMID 15223812]; CTNNB1 (BIND) [PMID 15592430]; E2F1 (BIND) [PMID 11799067, 15706352]; E2F2 (BIND) [PMID 15706352]; E2F3 (BIND) [PMID 15706352]; E2F4 (BIND) [PMID 11799067, 15525513, 15706352, 15782160]; ERBB2 (BIND) [PMID 15380516]; ESR1 (BIND) [PMID 15808510]; FUBP1 (BIND) [PMID 15502847]; H4C1 (BIND) [PMID 15765097]; H4C11 (BIND) [PMID 15765097]; H4C12 (BIND) [PMID 15765097]; H4C13 (BIND) [PMID 15765097]; H4C14 (BIND) [PMID 15765097]; H4C15 (BIND) [PMID 15765097]; H4C16 (BIND) [PMID 15765097]; H4C2 (BIND) [PMID 15765097]; H4C3 (BIND) [PMID 15765097]; H4C4 (BIND) [PMID 15765097]; H4C5 (BIND) [PMID 15765097]; H4C6 (BIND) [PMID 15765097]; H4C8 (BIND) [PMID 15765097].
CNGB3 interacts with H4C9 (BIND) [PMID 15765097]; HDAC1 (BIND) [PMID 15674334]; IFI35 (BIND) [PMID 15380516]; JUN (BIND) [PMID 15546613]; MYC (BIND) [PMID 15856024]; NCOA3 (BIND) [PMID 15808510]; NEK4 (IntAct/BioGRID) [PMID 25798074]; NFATC2 (BIND) [PMID 15897878]; ORC2 (BIND) [PMID 15910003]; POLR2A (BIND) [PMID 15808510, 15899964]; PRKCD (BIND) [PMID 12805378]; RARA (BIND) [PMID 12805378]; RBL2 (BIND) [PMID 15525513]; REST (BIND) [PMID 15035981]; RNF208 (BioGRID) [PMID 31862882]; SMARCA4 (BIND) [PMID 15035981]; SMARCC2 (BIND) [PMID 15035981]; SP1 (BIND) [PMID 15674334]; SRPK1 (BioGRID) [PMID 36736316]; TAF1 (BIND) [PMID 15899964]; TCF7L2 (BIND) [PMID 16007074]; TP53 (BIND) [PMID 14623878, 15607964, 15674334]; XRCC5 (BIND) [PMID 15910003]; ZBTB17 (BIND) [PMID 15856024]; ZNF236 (BIND) [PMID 15897878].